cargo receptor complex
Aspergillus nidulans FGSC A4, Gene Ontology annotations

Any protein complex that is part of a membrane and which functions as a cargo receptor.

Identifier: GO:0062137
Parent terms: is a membrane protein complex
Child terms with annotated genes: retrograde cargo receptor complex, Golgi to ER (1); p24 cargo receptor complex (4)
Aspect: cellular component
Evidence codes: IEA electronic annotation

Genes annotated directly (1):
- pex7 (protein pexG): part of, IEA

Further genes annotated to more specific terms (5):
- ANIA_02738 (retrograde cargo receptor ERV46)
- ANIA_01154 (emp24/gp25L/p24 family protein)
- ANIA_08194 (emp24/gp25L/p24 family protein)
- erv25
- ANIA_04446 (emp24/gp25L/p24 family protein)
